methenyltetrahydrofolate cyclohydrolase activity
Drosophila melanogaster, Gene Ontology annotations

Catalysis of the reaction: 5,10-methenyltetrahydrofolate + H2O = 10-formyltetrahydrofolate.

Identifier: GO:0004477
Synonyms: 5,10-methenyl-THF cyclohydrolase activity
Parent terms: is a cyclohydrolase activity
Aspect: molecular function
Evidence codes: IBA biological aspect of ancestor; IEA electronic annotation; ISS sequence or structural similarity; NAS non-traceable author statement

Genes annotated directly (2):
- Nmdmc (NAD-dependent methylenetetrahydrofolate dehydrogenase): enables, IEA; ISS; IBA
- pug (pugilist): enables, NAS PMID:9832531; IEA; IBA
